Set: increased sacral vertebrae number
Species: Mus musculus (genes given as human orthologs)
Database: Harmonizome dataset MPO Gene-Phenotype Associations
Description: increase of any or all of the bony segments of the spine located posterior to the lumbar vertebrae and anterior to the caudal vertebrae (Mammalian Phenotype Ontology, MP_0010101)
Link: http://www.informatics.jax.org/searches/Phat.cgi?id=MP:0010101
Set type: phenotype
Association: gene-phenotype associations from phenotyping studies of knockout mice
Measurement: association by various assays depending on phenotype

Genes (15):
EFNA1, TM9SF4, ASXL1, UBA2, SLC44A5, CBX5, DUSP4, MYSM1, ESCO1, SPNS2, CPAP, MTA1, JMJD1C, DSCC1, BRDT
